# negative regulation of single-species biofilm formation

Organism: Escherichia coli K-12
Source: Gene Ontology annotations
Aspect: biological process
Evidence codes: IEA electronic annotation; IMP mutant phenotype

Any process that stops, prevents or reduces the frequency, rate or extent of single-species biofilm formation.

Genes annotated directly (2):
- glgS (surface composition regulator): involved in, IEA
- ymgA (putative two-component system connector protein YmgA): acts upstream of or within, IMP PMID:17765265

Further genes annotated to more specific terms (3):
cnu, H-NS, ybjN

Identifier: GO:1900191
Synonyms: down regulation of single-species biofilm formation; down-regulation of single-species biofilm formation; downregulation of single-species biofilm formation
Parent terms: is a negative regulation of cellular process; is a regulation of single-species biofilm formation
Regulates: negatively regulates single-species biofilm formation
Child terms with annotated genes: negative regulation of single-species biofilm formation on inanimate substrate (4)
